# MAP3K6 (mitogen-activated protein kinase kinase kinase 6)

Organism: Homo sapiens
Source: KEA3, GTEx.coexp library
Content: genes co-expressed with the kinase across GTEx samples

Co-expressed genes (300):
ITPRIP, NAB1, MAPK7, CYP4F22, PKP1, SLCO4A1, RNF217, BTAF1, LGALS7, APCDD1, LRRC1, CASP14, GJB3, SNX33, ETS2, PTPN21, JAG1, MTA2, EPHX3, SBSN, CTNNBIP1, ZNF121, PGLYRP3, PERP, KLF6,
TNS2, SNORA59A, ADRB2, CARD14, HS3ST6, KRT5, IL36R, PER1, FCHO2, HGSNAT, COL17A1, SLC10A3, WFDC5, PLA2G4E, RPL10A, RBM3, DSC3, SDC1, APOL3, PLD2, POU2F3, LDB1, RDH12, TMEM45A, SLCO4A1-AS1,
EFNB1, ADAMTSL4, ECSCR, EML3, EDDM13, HES2, EEF2K, RASAL2, KRTDAP, METRNL, IGSF3, WNT3A, IRX3, SH3PXD2B, LINC00640, KRT80, RDH13, PLEKHN1, ATF7, COL7A1, PGLYRP4, CNOT12, SLC12A4, SOX7, BICD2,
PIEZO1, SDR42E1, CD9, TRIOBP, PML, LINC01290, VWF, FHIP2B, TMEM255B, IRX4, CD164L2, EFS, DAAM1, RAMP2, SACK1G, SMARCD2, TEAD3, KLK8, ADGRF2P, CTTNBP2NL, ERBB2, TMEM109, LMNA, NOTCH1, EGFR,
RHBDF1, TMPRSS13, BMP1, CTDSPL, SLC35F6, PKN3, SDR9C7, FRMD8, BTF3, A4GALT, BNIPL, TMEM43, EPHB4, PROM2, RAB38, SRSF4, KLF8, AFDN, NKPD1, SLC39A2, PLA2G4F, ADGRF4, OSBPL5, PPP1R13L, PARD3,
DOCK6, LTB4R, ALS2CL, KLK11, HDAC7, KCTD15, MIDEAS, TENT5B, RAI2, CENPP, CSNK1E, DENND4C, CAPNS2, CERS3, KLC3, ZBTB7C, RELA, ACVR2A, KCNK7, TRIP6, ATP10D, RHOV, MMRN2, EPB41L4A, PLSCR3,
NIPAL4, LY6D, GJB5, IKBKB, LAMA5, CDK2, SPTLC3, ALOX12B, PIAS3, CLDN1, CD44, TNS4, LTB4R2, FZD6, SULT2B1, SACK1B, CWH43, GABRE, TRIM29, RNH1, INO80D, SP6, MIR205HG, ARHGEF5, DMKN,
PLXDC2, LAD1, VPS13D, TMEM204, VPS36, NECTIN4, ATXN3, AHNAK2, SDR16C5, KCTD11, PCDH1, EVPL, SACK1C, LYPD3, TMEM87A, TACSTD2, TMBIM1, TBC1D10A, SH3GL1, PTPN13, MAST4, NOD1, ITPKC, SERPINB8, IL36RN,
WNT2B, SEMA3F, RARG, LPIN3, RIN2, TSPAN14, SLC39A1, TGM5, ALDH3B2, ADCY4, ZFP36L2, GPR87, SLC25A43, DUSP7, GRHL2, MEGF6, CCDC120, IRF6, RBMS2, EVA1C, WASF2, MYO1C, AADACL2, ABCA12, DHX38,
C19orf33, PLA2G3, SLC10A6, GSDMC, ACBD3-AS1, ACVRL1, MIER2, ARHGEF19, TPRG1, SIK1, GPNMB, HNRNPA1P33, CELSR1, DOCK9, RPLP1, CLTB, MAGI1-IT1, SERPINB5, HOPX, DHX15, ZNF750, MED13L, SEPTIN10, TUFT1, PTBP1,
DSP, ATP6V1C2, ANKRD35, STK24, GNG12, SCEL, RIPK1, CTNNA1, TMEM79, SLK, KLK7, TFAP2A, REEP4, HEBP2, ZNF343, TINCR, OVCH2, KLF4, PTPN12, ATAD2B, FGD5, FOXN1, IFFO2, NOTCH3, TLCD3A,
PKP3, TFAP2C, DAPL1, LONRF1, CASZ1, KLF5, PARD6G, IL20RB, LDAF1, TP63, KLF3, ETV3, ADAM15, CYP27C1, TNFRSF19, DEGS1, JUP, GRHL1, MLIP-IT1, SH3D19, IL17RE, EMP2, LRIG3, TANC1, LAMA3
